dorsolateral field
Danio rerio, Alliance of Genome Resources curated wild-type expression

Neurogenic field fated to develop into a dorsolateral placode.

Identifier: ZFA:0007060
Synonyms: dorsolateral fields
Parent terms: is a neurogenic field
Aspect: zebrafish anatomy

Genes expressed here (1):
- foxi1 (forkhead box i1): (Gastrula:90%-epiboly, RNA in situ) PMID:12702667
